Organism: Homo sapiens
Source: ChEA3 tissue library, other lower GI
Content: genes co-expressed with the factor in samples of this tissue

Co-expressed genes (300):
ZNF736, PUS7L, ZNF254, ALG10B, ANGEL2, ZNF37BP, ZNF37A, ZNF441, N4BP2L2, MTAP, GPR137C, ZNF780B, SCAF11, GGNBP1, ZNF680, EFCAB13, PFN1P2, ZNF782, ASB4, KANSL1L, TEX35, NSD3, ZFYVE16, CAPS2, ZNF141,
ZNF280D, ICE2, BRWD1, PHC3, ZNF721, DNAJB14, LECT2, ZNF638, TRIM33, MAP3K1, MON2, ZBTB37, ZPBP2, PTPN4, ZNF43, G2E3, KCNV1, ZMYM2, PIAS2, HTRA4, ZNF107, NKTR, CARF, PHIP, ZNF678,
SMC6, DELEC1, RICTOR, RBM12B, AC000367.1, CEP85L, CBR4, AEBP2, ZNF737, TPRXL, ATAD2B, PHF20L1, ZBTB44, TOGARAM1, ATRX, ZNF780A, PPIP5K2, PIK3C3, RUFY2, ZNF559, CTDSPL2, RUFY3, TECRL, CEP43, RANBP2,
CHML, PCNX4, HOOK3, PTBP2, RC3H1, HACE1, CHD1, DGKH, KATNBL1, DYNAP, E2F5, ZNF84, ZNF480, KRABD5, RP11-749H20.3, ZNF484, OR11A1, ZNF292, CDH12P2, MRPL42, NPAP1, ZNF197, MRE11, ATOSA, ZNF708,
USP45, PGBD2, ZNF235, GEN1, RNF138, ATR, HYCC2, TRAPPC3L, PDE6C, AL596220.1, PEX1, ZNF207, ZDHHC21, PCM1, ATM, GCSAML, CLN5, HERC4, TPH2, CPN2, RP1-224A6.8, AC007000.10, PRDM5, UBN2, ZNF510,
CREB1, S100PBP, ZNF429, TMC2, ZNF33A, USP37, PTAR1, ZNF709, KRR1P1, RBAK, CYP46A1, TAS2R14, RFX3, OXR1, ZNF17, USP33, MCM9, RP11-437B10.1, TAS2R64P, MATR3, DDHD1, KLHL24, INO80D, RP11-453N18.1, CH17-64J14.4,
SENP6, TAS2R20, RP11-255H23.2, RP11-536C10.3, KLHL7, B4GALNT2, MDM4, ZNF595, TASOR, CACUL1, WFDC11, CFAP69, MAP4K3, AC073052.1, UBA6, SHPRH, RGPD6, RBM26, FAM185BP, NHLRC2, ODF2L, THOC1, NXNL2, ZNF519, RGR,
CYB5R4, SPATA31G1, TRIM13, MARCHF7, RNF152, IGFL4, ZNF81, TMEM106B, EIF4E, SNX14, NUDT13, ZNF28, ZMYM1, CCDC169, FZD3, WHAMMP2, APLF, BNIP3P26, CLOCK, ZBTB41, TRIP11, RP11-274B21.1, CASD1, UBE3A, CLK4,
VNN3P, ZNF594, BNIP3P40, ACVR2B, ZNF75D, CLHC1, EFCAB7, UGGT2, MMS22L, TEX9, IQCF3, ZNF140, VPS54, ZNF529, AKAP11, SP4, NRG4, POTEC, CACNB4, ADAM28, BCLAF1, DPY19L1P1, RIF1, FANCM, ZDHHC15,
AACSP1, TUT4, IPO11, NFAT5, SMC5, PGGT1B, DMTF1, STK3, DZIP3, SPATA6, PTEN, ZNF420, ATF2, WRN, NAA25, ZNF44, TRIM23, TIA1, RSPRY1, CAPN7, SNX13, REST, ZNF451, HNRNPU, KTN1,
ZNF100, MKLN1, LHFPL5, APPBP2, DNTTIP2, CCNC, FBXL4, MBTD1, MPHOSPH9, ZNF93, CFL1P1, DPY19L2P1, RAD51B, ZNF626, DIS3, ZNF248, ZKSCAN1, RBM41, ATXN7, CRYZP1, MIER1, RP11-64D22.1, SMARCAD1, SPATA6L, RPS4XP5,
ZNF841, NPIPB9, ATXN3, ZNF644, SMG1, TYW5, TRPM7, BNIP3P10, ZNF808, TRNT1, RPRD1A, ZNF443, ZNF85, ZNF670-ZNF695, ZBTB11, RESF1, RP11-271K11.5, MIB1, SRD5A1, LTN1, GPBP1, PDE7A, EFHC1, DENND6A, ZNF117

Transcription factor: ZNF493 (zinc finger protein 493)
